absent heart valves
Mus musculus, Mouse Genome Informatics, Mammalian Phenotype annotations of single-gene genotypes

failure to form all of the membranous folds of the heart that prevent reflux of fluid

Identifier: MP:0012250
Synonyms: absent cardiac valves; cardiac valve agenesis; cardiac valve aplasia; heart valve agenesis; heart valve aplasia
Parent terms: is a abnormal heart valve morphology

Genes whose perturbation gives this phenotype (2):
- Meis2 (Meis homeobox 2): Meis2<tm1.2Zkoz>/Meis2<tm1.2Zkoz> PMID:26545946
- Vcl (vinculin): Vcl<tm1Eda>/Vcl<tm1Eda> PMID:9486805
